# Delta1 complex

Organism: Homo sapiens
Source: Enrichr library Jensen COMPARTMENTS
Set type: proteins located in a subcellular compartment
Resource: http://compartments.jensenlab.org/

Genes (228):
HES1 EGF SOX3 NEUROD1 IL7 MESP2 XYLT1 TMED2 NUMB FLT3 MFAP5 MGP CD248 FLT3LG PRL DHPS CD38 OAT NOTCH1 PCDH8 CACNA1D CACNA2D1 PLCB1 CERS4 CBLN2
PCDH9 GRIA4 CACNA2D2 AP2M1 SNORD50A HUS1 KCNIP1 TRMT5 FOXG1 SPN 61E3 PENK PCDH20 ASCL1 IL2RG PSENEN RPL21 CSMD1 HPR MYF5 FZD7 JAG1 PCDH7 TAP1 EXTL2
OPRL1 SRRT CD34 RALB PCDH18 HES6 PLEKHA3 CD207 MARCKS LMX1A PLCG1 FLII PRODH2 ALDH4A1 IL2 CIART DLC1 PRODH TBX6 PTPN5 PDYN KRT3 CRYGB CFD GRIK1
SLC6A18 SIX1 SCNN1B VIPR1 FAR1 IL4 CDKL5 MAML1 GNLY HES5 TIA1 GRIN2B NEUROG3 ANTXR2 MAGI3 DCHS1 WARS1 GNAQ TAF1 MIB2 PPP2R5E CSF2 CD8A RBPJL AMBP
EXT1 PCDH10 GNG8 AP1M2 PRCP GSTM1 TRIM13 CACNA1S PAH SOX2 NPIPA1 DSPP GRIK5 ALDH18A1 TNF PCDH11X NRARP LGMN LOC728888 PLCD3 SERPIND1 SPAG17 MYOD1 INS CD7
PSEN1 ARHGAP6 NCAM1 MOGAT2 PCDH1 FCGR3A COG8 LMX1B PCDH17 LFNG CD4 BRD3 GKN1 GRID2 VGLL2 BRS3 CD2 DGKD NOTCH2 RALA HSA-MIR-185-5P GAD2 PLEK MAML3 FUT4
BMP4 PRLR MAML2 CACNA1B HES7 INHA NPL STAT5A PCDH11Y PTPRC OPRK1 SCNN1D GALT NOTCH3 C9J9V8 CDHR1 MSC KIT RFNG TCOF1 GRIA1 CD5 SYCE3 THPO HOXB4
CACNA1C SERPING1 POMC RANBP3 FOXD4L1 ECPAS UBXN11 CRX FCGR3B NEUROG2 CDHR5 PGLYRP4 NR1D2 PAX9 MESP1 GRID1 DLL1 IL6 DCTD PLCB2 MIR346 KITLG RBPJ HS2ST1 SLC67A1
PGLYRP2 PGLYRP3 PCDH12 MYF6 PTPN21 MFNG STAT5B GAD1 HS3ST6 CUX2 SMO DLL3 PAX3 PLCD1 GRIK2 ZIC2 HEY1 FGF10 AHRR SLC6A7 JAG2 NOTCH4 IL3 SNORA73B NEUROG1
TGM2 GZMB ATOH1
